Organism: Xenopus tropicalis
Source: Alliance of Genome Resources curated wild-type expression

Genes expressed here (106):
- adamts9 (ADAM metallopeptidase with thrombospondin type 1 motif 9): (NF stage 33 and 34, RNA in situ) PMID:29935379; (NF stage 41, RNA in situ) PMID:29935379
- ahctf1 (AT-hook containing transcription factor 1): (NF stage 29 and 30, RNA in situ) PMID:18472403
- akirin2 (akirin 2): (NF stage 33 and 34, RNA in situ) PMID:28193841
- akr1d1 (aldo-keto reductase family 1, member D1): (NF stage 31 to 41, RNA in situ) PMID:27373510; (NF stage 46, RNA in situ) PMID:27373510
- angptl4 (angiopoietin like 4): (NF stage 29 and 30, RNA in situ) PMID:29017031
- atp1a1 (ATPase Na+/K+ transporting subunit alpha 1): (NF stage 35 and 36 to 37/38, RNA in situ) PMID:23171430
- cdh16 (cadherin 16): (NF stage 35 and 36 to 37/38, RNA in situ) PMID:23171430
- cldn8.4 (claudin 8, gene 4): (NF stage 35 and 36, RNA in situ) PMID:18492243
- cops2 (COP9 signalosome subunit 2): (NF stage 29 and 30, RNA in situ) PMID:18472403
- cpeb3 (cytoplasmic polyadenylation element binding protein 3): (NF stage 37 and 38, RNA in situ) PMID:18472403; (NF stage 18 to 39, RNA in situ) PMID:18472403
- csnk1g1 (casein kinase 1 gamma 1): (NF stage 28, RNA in situ) PMID:18472403
- csnk2b (casein kinase 2 beta): (NF stage 18 to 40, RNA in situ) PMID:18472403; (NF stage 33 and 34, RNA in situ) PMID:21089078; 1 more
- dcun1d3 (DCN1, defective in cullin neddylation 1, domain containing 3): (NF stage 29 and 30, RNA in situ) PMID:15763210
- dio3 (deiodinase, iodothyronine, type 3): (NF stage 21 to 43, RNA in situ) PMID:17073826
- dlg5 (discs large homolog 5): (NF stage 35 and 36, RNA in situ) PMID:32631816
- dnah9 (dynein, axonemal, heavy chain 9): (NF stage 27 to 29/30, RNA in situ) PMID:30205038
- dnajc15 (DnaJ heat shock protein family (Hsp40) member C15): (NF stage 20 to 33/34, RNA in situ) PMID:18472403; (NF stage 33 and 34, RNA in situ) PMID:18472403
- dusp11 (dual specificity phosphatase 11): (NF stage 32, RNA in situ) PMID:18472403
- dyrk1a (dual specificity tyrosine-(Y)-phosphorylation regulated kinase 1A): (NF stage 32, RNA in situ) PMID:32467234; (NF stage 26, RNA in situ) PMID:31263215; 3 more
- ebag9 (estrogen receptor binding site associated, antigen, 9): (NF stage 20 to 33/34, RNA in situ) PMID:18472403; (NF stage 33 and 34, RNA in situ) PMID:18472403
- epha4 (EPH receptor A4): (NF stage 35 and 36, RNA in situ) PMID:21726669
- fbxo16 (F-box protein 16): (NF stage 22 to 28, RNA in situ) PMID:25971704; (NF stage 28 to 66, RNA in situ) PMID:25971704
- fgf2 (fibroblast growth factor 2): (NF stage 35 and 36, RNA in situ) PMID:19322767
- fgf22 (fibroblast growth factor 22): (NF stage 23 to 28, RNA in situ) PMID:19322767
- fgf7 (fibroblast growth factor 7): (NF stage 35 and 36 to 40, RNA in situ) PMID:19322767
- fgf8 (fibroblast growth factor 8): (NF stage 28 to 35/36, RNA in situ) PMID:19322767; (NF stage 35 and 36, RNA in situ) PMID:19322767; 4 more
- fgfr1 (fibroblast growth factor receptor 1): (NF stage 35 and 36, RNA in situ) PMID:19322767; (NF stage 40, RNA in situ) PMID:19322767; 2 more
- fgfr2 (fibroblast growth factor receptor 2): (NF stage 28, RNA in situ) PMID:19322767
- fgfr3 (fibroblast growth factor receptor 3 (achondroplasia, thanatophoric dwarfism)): (NF stage 35 and 36, RNA in situ) PMID:19322767; (NF stage 40, RNA in situ) PMID:19322767
- fgfr4 (fibroblast growth factor receptor 4): (NF stage 35 and 36, RNA in situ) PMID:19322767; (NF stage 28, RNA in situ) PMID:19322767
- foxf1 (forkhead box F1): (NF stage 45, RNA in situ) PMID:32631816
- foxj1 (forkhead box J1): (NF stage 27 to 29/30, RNA in situ) PMID:30205038
- fubp1 (far upstream element binding protein 1): (NF stage 33 and 34, RNA in situ) PMID:18472403
- galnt11 (polypeptide N-acetylgalactosaminyltransferase 11): (NF stage 26 to 35/36, RNA in situ) PMID:21282601; (NF stage 39, RNA in situ) PMID:22275214
- gnai2 (guanine nucleotide binding protein (G protein), alpha inhibiting activity polypeptide 2): (NF stage 33 and 34, RNA in situ) PMID:27613600
- gpat2 (glycerol-3-phosphate acyltransferase 2, mitochondrial): (NF stage 33 and 34, RNA in situ) PMID:22564474; (NF stage 40, RNA in situ) PMID:22564474; 1 more
- greb1 (growth regulating estrogen receptor binding 1): (NF stage 26 to 29/30, RNA in situ) PMID:21282601
- gxylt1 (glucoside xylosyltransferase 1): (NF stage 39, RNA in situ) PMID:22275214
- hamp (hepcidin 1): (adult frog stage, RNA in situ) PMID:18817857
- hamp2 (hepcidin antimicrobial peptide 2): (adult frog stage, RNA in situ) PMID:18817857
- hnf1b (HNF1 homeobox B): (NF stage 28, RNA in situ) PMID:36402859; (NF stage 35 and 36 to 37/38, RNA in situ) PMID:23171430
- hsf3 (heat shock transcription factor 3): (NF stage 33 and 34, RNA in situ) PMID:18472403
- idh2 (isocitrate dehydrogenase 2 (NADP+), mitochondrial): (NF stage 29 and 30, RNA in situ) PMID:17651506
- igfbp1 (insulin like growth factor binding protein 1): (NF stage 29 and 30, RNA in situ) PMID:25896207; (NF stage 20 to 66, RNA in situ) PMID:25896207; 1 more
- katnal2 (katanin p60 subunit A-like 2): (NF stage 29 and 30, RNA in situ) PMID:30096282
- kcnj1 (potassium inwardly rectifying channel subfamily J member 1): (NF stage 42, RNA in situ) PMID:21215266
- KIAA0586 (KIAA0586): (NF stage 29 and 30, RNA in situ) PMID:18472403
- lhx1 (LIM homeobox 1): (NF stage 28, RNA in situ) PMID:20206618
- lrr1 (leucine rich repeat protein 1): (NF stage 29 and 30, RNA in situ) PMID:18472403
- lrrc8a (leucine rich repeat containing 8 VRAC subunit A): (NF stage 33 and 34 to 35/36, RNA in situ) PMID:21282601
- mcc (mutated in colorectal cancers): (NF stage 25, RNA in situ) PMID:25183869; (NF stage 35 and 36, RNA in situ) PMID:25183869
- mecr (mitochondrial trans-2-enoyl-CoA reductase): (NF stage 33 and 34, RNA in situ) PMID:18472403
- myb (MYB proto-oncogene, transcription factor): (NF stage 27 to 29/30, RNA in situ) PMID:15763210; (NF stage 29 and 30, RNA in situ) PMID:15763210
- ndrg1 (N-myc downstream regulated 1): (NF stage 28, RNA in situ) PMID:26864492
- ndrg3 (NDRG family member 3): (NF stage 28 to 43, RNA in situ) PMID:26864492; (NF stage 28 to 60, RNA in situ) PMID:26864492
- nek2l (NIMA-related kinase 2 like): (NF stage 33 and 34 to 35/36, RNA in situ) PMID:21282601; (NF stage 26 to 29/30, RNA in situ) PMID:21282601
- npnt (nephronectin): (NF stage 29 and 30, RNA in situ) PMID:20977901; (NF stage 39, RNA in situ) PMID:20977901; 1 more
- numb (numb homolog): (NF stage 4 (8-cell) to 28, RNA in situ) PMID:24125469; (NF stage 28, RNA in situ) PMID:24125469
- nup188 (nucleoporin 188kDa): (NF stage 26 to 35/36, RNA in situ) PMID:21282601
- osr2 (odd-skipped related transcription factor 2): (NF stage 33 and 34, RNA in situ) PMID:22791896
- pa2g4 (proliferation-associated 2G4): (NF stage 33 and 34, RNA in situ) PMID:21089078
- pacrg (parkin co-regulated): (NF stage 32, RNA in situ) PMID:23351225; (NF stage 37 and 38, RNA in situ) PMID:23351225
- pax2 (paired box 2): (NF stage 35 and 36 to 37/38, RNA in situ) PMID:23171430; (NF stage 33 and 34, RNA in situ) PMID:25756904; 3 more
- pax8 (paired box 8): (NF stage 35 and 36 to 37/38, RNA in situ) PMID:23171430; (NF stage 40, RNA in situ) PMID:20977901; 1 more
- pcmtd1 (protein-L-isoaspartate (D-aspartate) O-methyltransferase domain containing 1): (NF stage 33 and 34, RNA in situ) PMID:18472403; (NF stage 20 to 33/34, RNA in situ) PMID:18472403
- pkd2 (polycystin 2, transient receptor potential cation channel): (NF stage 39, RNA in situ) PMID:20215348
- prkaca (protein kinase, cAMP-dependent, alpha catalytic subunit): (NF stage 29 and 30, RNA in situ) PMID:15763210
- pxdn (peroxidasin): (NF stage 31 to 44, RNA in situ) PMID:15614763
- rfx2 (regulatory factor X2): (NF stage 27 to 29/30, RNA in situ) PMID:30205038
- rgn (regucalcin): (NF stage 35 and 36 to 37/38, RNA in situ) PMID:23171430; (NF stage 33 and 34, RNA in situ) PMID:25756904
- rhou (ras homolog family member U): (NF stage 29 and 30, RNA in situ) PMID:15763210
- rpl15 (ribosomal protein L15): (NF stage 28, RNA in situ) PMID:27784267
- rpl26l1 (ribosomal protein L26 like 1): (NF stage 28, RNA in situ) PMID:27784267
- rps14 (ribosomal protein S14): (NF stage 28 to 29/30, RNA in situ) PMID:27784267; (NF stage 28, RNA in situ) PMID:27784267
- rps17 (ribosomal protein S17): (NF stage 28, RNA in situ) PMID:27784267; (NF stage 28 to 29/30, RNA in situ) PMID:27784267
- rspo3 (R-spondin 3): (NF stage 22 to 44, RNA in situ) PMID:15469841; (NF stage 28, RNA in situ) PMID:18842812
- shank3 (SH3 and multiple ankyrin repeat domains 3): (NF stage 32, RNA in situ) PMID:21445960
- slc5a1 (solute carrier family 5 member 1, gene 1): (NF stage 33 and 34, RNA in situ) PMID:25756904
- slc5a9 (solute carrier family 5 member 9): (NF stage 35 and 36 to 37/38, RNA in situ) PMID:23171430
- slc7a8 (solute carrier family 7 member 8): (NF stage 35 and 36 to 37/38, RNA in situ) PMID:23171430
- snrpd1 (small nuclear ribonucleoprotein D1 polypeptide): (NF stage 32, RNA in situ) PMID:18472403
- sox17a (SRY-box 17 alpha): (NF stage 32, RNA in situ) PMID:12508233
- sox7 (SRY-box 7): (NF stage 20 to 33/34, RNA in situ) PMID:18472403
- spaca5l.2 (sperm acrosome associated 5 like 2): (NF stage 20 to 32, RNA in situ) PMID:18472403
- srd5a1 (steroid-5-alpha-reductase, alpha polypeptide 1 (3-oxo-5 alpha-steroid delta 4-dehydrogenase alpha 1)): (NF stage 31, RNA in situ) PMID:27373510; (NF stage 32, RNA in situ) PMID:18472403
- srd5a3 (steroid 5 alpha-reductase 3): (NF stage 31, RNA in situ) PMID:27373510; (NF stage 33 and 34, RNA in situ) PMID:27373510
- srsf3 (serine/arginine-rich splicing factor 3): (NF stage 20 to 33/34, RNA in situ) PMID:18472403; (NF stage 33 and 34, RNA in situ) PMID:18472403
- srsf5 (serine/arginine-rich splicing factor 5): (NF stage 20 to 40, RNA in situ) PMID:18472403; (NF stage 40, RNA in situ) PMID:18472403
- srsf7 (serine/arginine-rich splicing factor 7): (NF stage 28 to 35/36, RNA in situ) PMID:15763209
- ssbp1 (single-stranded DNA binding protein 1, mitochondrial): (NF stage 39, RNA in situ) PMID:22275214
- stk17a (serine/threonine kinase 17a): (NF stage 28, RNA in situ) PMID:15763209
- sulf1 (sulfatase 1): (NF stage 32, RNA in situ) PMID:18617162; (NF stage 35 and 36, RNA in situ) PMID:24768893; 2 more
- supt6h (SPT6 homolog, histone chaperone): (NF stage 28, RNA in situ) PMID:18472403; (NF stage 20 to 28, RNA in situ) PMID:18472403
- tbx2 (T-box 2): (NF stage 29 and 30 to 33/34, RNA in situ) PMID:16477648
- tcf3 (transcription factor 3): (NF stage 32, RNA in situ) PMID:21828274
- tcf7 (transcription factor 7): (NF stage 32, RNA in situ) PMID:12711535; (NF stage 24, RNA in situ) PMID:12711535; 1 more
- tgfbr2 (transforming growth factor beta receptor 2): (NF stage 33 and 34 to 35/36, RNA in situ) PMID:21282601
- tra2a (transformer 2 alpha homolog): (NF stage 29 and 30, RNA in situ) PMID:15763210
- triap1 (TP53 regulated inhibitor of apoptosis 1): (NF stage 39, RNA in situ) PMID:18472403
- vwa8 (von Willebrand factor A domain containing 8): (NF stage 40, RNA in situ) PMID:18472403
- wdr73 (WD repeat domain 73): (NF stage 33 and 34, RNA in situ) PMID:18472403; (NF stage 18 to 33/34, RNA in situ) PMID:18472403
- wnt9a (wingless-type MMTV integration site family member 9A): (NF stage 37 and 38, RNA in situ) PMID:17436276; (NF stage 32, RNA in situ) PMID:17436276; 1 more
- wwtr1 (WW domain containing transcription regulator 1): (NF stage 40, RNA in situ) PMID:20979024; (NF stage 35 and 36, RNA in situ) PMID:20979024
- yap1 (Yes associated protein 1): (NF stage 40, RNA in situ) PMID:20979024; (NF stage 29 and 30, RNA in situ) PMID:20979024; 1 more
- zbtb43 (zinc finger and BTB domain containing 43): (NF stage 24 to 33/34, RNA in situ) PMID:25403746
- zmcm3 (Putative ortholog of dNA replication licensing factor MCM3): (NF stage 39, RNA in situ) PMID:22275214

Structure: urinary system
Anatomical system that has as its parts the organs concerned with the production and excretion of urine.
Identifier: XAO:0000143
Parent terms: is a anatomical system; part of urogenital system
